# rect_D

Organism: Caenorhabditis elegans
Source: Alliance of Genome Resources curated wild-type expression

Rectal epithelial cells, adjacent to intestino-rectal valve, have microvilli

Genes expressed here (14):
- sem-4 (Spalt-like protein sem-4): (Nematoda Life Stage, in situ reporter) PMID:10926783
- pdf-1 (Pigment dispersing factor homolog pdf-1): (Nematoda Life Stage, in situ reporter) PMID:19686386
- pha-4 (Defective pharyngeal development protein 4): (Nematoda Life Stage, in situ reporter) PMID:18587405
- elt-3 (Transcription factor elt-3): (Nematoda Life Stage, immunohistochemistry) PMID:10191044
- tbc-3 (Rab-GAP TBC domain-containing protein): (Nematoda Life Stage, in situ reporter) PMID:18497747
- act-5 (Actin): (Nematoda Life Stage, in situ reporter) PMID:15872090
- pnc-1 (nicotinamidase): (Nematoda Life Stage, in situ reporter) PMID:19820182
- pezo-1 (Piezo-type mechanosensitive ion channel component 1): (Nematoda Life Stage, in situ reporter) PMID:35100363
- pdf-2 (Pigment dispersing factor homolog pdf-2): (Nematoda Life Stage, in situ reporter) PMID:19686386
- grd-1 (Ground-like domain-containing protein): (Nematoda Life Stage, in situ reporter) PMID:10523520
- nac-2 (Sodium-dependent high-affinity dicarboxylate transporter 2): (Nematoda Life Stage, in situ reporter) PMID:14512020
- ipla-1 (Intracellular phospholipase A1): (Nematoda Life Stage, immunohistochemistry) PMID:18497747
- egl-26 (Egg-laying defective protein 26): (Nematoda Life Stage, in situ reporter) PMID:11784109
- fax-1 (Nuclear hormone receptor family member fax-1): (Nematoda Life Stage, in situ reporter) PMID:10648229

Identifier: WBbt:0004788
Parent terms: is a rectal gland cell
